Organism: Mus musculus
Source: miEAA, GO Annotations indirect mature

microRNAs (34):
mmu-let-7b-5p mmu-miR-106a-5p mmu-miR-106b-5p mmu-miR-1264-3p mmu-miR-136-5p mmu-miR-140-5p mmu-miR-149-5p mmu-miR-17-5p mmu-miR-1897-5p mmu-miR-19b-3p mmu-miR-20a-5p mmu-miR-20b-5p mmu-miR-26a-5p mmu-miR-297a-5p mmu-miR-301b-3p mmu-miR-324-3p mmu-miR-340-5p mmu-miR-34b-5p mmu-miR-362-5p mmu-miR-381-3p mmu-miR-3969 mmu-miR-425-5p mmu-miR-466d-5p mmu-miR-466i-5p mmu-miR-466k
mmu-miR-466l-5p mmu-miR-5101 mmu-miR-5126 mmu-miR-539-3p mmu-miR-541-5p mmu-miR-669f-3p mmu-miR-875-3p mmu-miR-9-5p mmu-miR-93-5p

microRNA set: potassium channel inhibitor activity (GO:0019870)
